Organism: Homo sapiens
Source: GTRD 20.06 (part 2 of 3)
Method: at least one ChIP-seq meta-cluster of the factor in the promoter, -1000 to +100 bp from the transcription start site

Bound genes, continued:
ENSG00000253553 ENSG00000253582 ENSG00000253605 ENSG00000253618 ENSG00000253695 ENSG00000253784 ENSG00000253852 ENSG00000254271 ENSG00000254427 ENSG00000254638 ENSG00000254678 ENSG00000254706 ENSG00000254791 ENSG00000254842 ENSG00000254890 ENSG00000254929 ENSG00000255045 ENSG00000255057 ENSG00000255073 ENSG00000255139 ENSG00000255339 ENSG00000255432 ENSG00000255502 ENSG00000255507 ENSG00000255539
ENSG00000255552 ENSG00000255568 ENSG00000255663 ENSG00000255730 ENSG00000255835 ENSG00000255921 ENSG00000255966 ENSG00000256128 ENSG00000256148 ENSG00000256237 ENSG00000256262 ENSG00000256310 ENSG00000256377 ENSG00000256448 ENSG00000256646 ENSG00000256825 ENSG00000256950 ENSG00000257135 ENSG00000257137 ENSG00000257252 ENSG00000257489 ENSG00000257503 ENSG00000257526 ENSG00000257687 ENSG00000257808
ENSG00000257830 ENSG00000258017 ENSG00000258086 ENSG00000258101 ENSG00000258197 ENSG00000258376 ENSG00000258404 ENSG00000258457 ENSG00000258469 ENSG00000258474 ENSG00000258568 ENSG00000258599 ENSG00000258691 ENSG00000258704 ENSG00000258728 ENSG00000258754 ENSG00000258924 ENSG00000258930 ENSG00000259059 ENSG00000259060 ENSG00000259132 ENSG00000259164 ENSG00000259167 ENSG00000259235 ENSG00000259238
ENSG00000259279 ENSG00000259280 ENSG00000259349 ENSG00000259354 ENSG00000259404 ENSG00000259424 ENSG00000259425 ENSG00000259467 ENSG00000259474 ENSG00000259498 ENSG00000259532 ENSG00000259577 ENSG00000259595 ENSG00000259615 ENSG00000259678 ENSG00000259746 ENSG00000259786 ENSG00000259874 ENSG00000259943 ENSG00000259953 ENSG00000260005 ENSG00000260170 ENSG00000260173 ENSG00000260213 ENSG00000260249
ENSG00000260342 ENSG00000260352 ENSG00000260357 ENSG00000260404 ENSG00000260493 ENSG00000260608 ENSG00000260657 ENSG00000260714 ENSG00000260729 ENSG00000260742 ENSG00000260774 ENSG00000260778 ENSG00000260899 ENSG00000260927 ENSG00000261102 ENSG00000261130 ENSG00000261202 ENSG00000261303 ENSG00000261304 ENSG00000261375 ENSG00000261423 ENSG00000261458 ENSG00000261459 ENSG00000261471 ENSG00000261485
ENSG00000261717 ENSG00000261832 ENSG00000261863 ENSG00000261884 ENSG00000261886 ENSG00000262001 ENSG00000262099 ENSG00000262481 ENSG00000262633 ENSG00000262691 ENSG00000262703 ENSG00000262728 ENSG00000262777 ENSG00000263020 ENSG00000263179 ENSG00000263307 ENSG00000263829 ENSG00000263934 ENSG00000263963 ENSG00000264187 ENSG00000264193 ENSG00000264538 ENSG00000264772 ENSG00000264920 ENSG00000265060
ENSG00000265179 ENSG00000265428 ENSG00000265758 ENSG00000265888 ENSG00000265916 ENSG00000265936 ENSG00000266913 ENSG00000266969 ENSG00000267002 ENSG00000267059 ENSG00000267121 ENSG00000267264 ENSG00000267278 ENSG00000267282 ENSG00000267299 ENSG00000267314 ENSG00000267321 ENSG00000267322 ENSG00000267340 ENSG00000267422 ENSG00000267446 ENSG00000267452 ENSG00000267506 ENSG00000267595 ENSG00000267604
ENSG00000267624 ENSG00000267662 ENSG00000267689 ENSG00000267740 ENSG00000267858 ENSG00000267986 ENSG00000268083 ENSG00000268133 ENSG00000268173 ENSG00000268400 ENSG00000268510 ENSG00000268518 ENSG00000268858 ENSG00000269038 ENSG00000269145 ENSG00000269303 ENSG00000269514 ENSG00000269516 ENSG00000269549 ENSG00000269646 ENSG00000269811 ENSG00000269859 ENSG00000269921 ENSG00000269961 ENSG00000270024
ENSG00000270136 ENSG00000270177 ENSG00000270281 ENSG00000270299 ENSG00000270330 ENSG00000270344 ENSG00000270562 ENSG00000270761 ENSG00000270775 ENSG00000270815 ENSG00000270876 ENSG00000270982 ENSG00000271040 ENSG00000271088 ENSG00000271099 ENSG00000271115 ENSG00000271192 ENSG00000271196 ENSG00000271200 ENSG00000271220 ENSG00000271278 ENSG00000271714 ENSG00000271849 ENSG00000271853 ENSG00000271918
ENSG00000271938 ENSG00000271980 ENSG00000272086 ENSG00000272162 ENSG00000272192 ENSG00000272250 ENSG00000272269 ENSG00000272274 ENSG00000272383 ENSG00000272384 ENSG00000272442 ENSG00000272476 ENSG00000272617 ENSG00000272662 ENSG00000272772 ENSG00000272801 ENSG00000272822 ENSG00000272869 ENSG00000272888 ENSG00000272894 ENSG00000272921 ENSG00000272931 ENSG00000272969 ENSG00000273004 ENSG00000273106
ENSG00000273154 ENSG00000273189 ENSG00000273269 ENSG00000273345 ENSG00000273433 ENSG00000273537 ENSG00000273734 ENSG00000273784 ENSG00000273961 ENSG00000274020 ENSG00000274430 ENSG00000274721 ENSG00000274748 ENSG00000274760 ENSG00000275198 ENSG00000275359 ENSG00000275372 ENSG00000275406 ENSG00000275559 ENSG00000275613 ENSG00000275674 ENSG00000275693 ENSG00000276064 ENSG00000276418 ENSG00000276496
ENSG00000276784 ENSG00000277444 ENSG00000277502 ENSG00000277511 ENSG00000277752 ENSG00000277782 ENSG00000277830 ENSG00000277966 ENSG00000277967 ENSG00000277968 ENSG00000277994 ENSG00000278026 ENSG00000278334 ENSG00000278860 ENSG00000278883 ENSG00000278928 ENSG00000278963 ENSG00000278992 ENSG00000278993 ENSG00000279002 ENSG00000279066 ENSG00000279086 ENSG00000279106 ENSG00000279183 ENSG00000279271
ENSG00000279306 ENSG00000279368 ENSG00000279401 ENSG00000279437 ENSG00000279583 ENSG00000279591 ENSG00000279599 ENSG00000279601 ENSG00000279611 ENSG00000279656 ENSG00000279673 ENSG00000279690 ENSG00000279812 ENSG00000279814 ENSG00000279865 ENSG00000279901 ENSG00000279925 ENSG00000279971 ENSG00000279989 ENSG00000280032 ENSG00000280067 ENSG00000280092 ENSG00000280120 ENSG00000280131 ENSG00000280132
ENSG00000280134 ENSG00000280177 ENSG00000280187 ENSG00000280217 ENSG00000280222 ENSG00000280229 ENSG00000280233 ENSG00000280265 ENSG00000280306 ENSG00000280351 ENSG00000280367 ENSG00000280408 ENSG00000280432 ENSG00000280607 ENSG00000280649 ENSG00000280987 ENSG00000281126 ENSG00000281227 ENSG00000281348 ENSG00000281501 ENSG00000281620 ENSG00000281881 ENSG00000281883 ENSG00000282527 ENSG00000282682
ENSG00000283064 ENSG00000283156 ENSG00000283299 ENSG00000283485 ENSG00000283553 ENSG00000283563 ENSG00000283619 ENTPD1-AS1 ENTPD6 ENTPD7 ENTREP3 EOGT EP300 EP300-AS1 EPAS1 EPB41L1 EPB41L2 EPB41L5 EPC1 EPC1-AS1 EPC2 EPCAM EPCIP-AS1 EPHA4 EPHA7
EPHB1 EPHB4 EPHB6 EPM2A EPPIN EPS8 ERAP1 ERAP2 ERBB2 ERBB3 ERBB4 ERBIN ERC1 ERCC1 ERCC2 ERCC6 ERG ERGIC1 ERGIC3 ERH ERI1 ERI2 ERLN ERN1 ERV3-1
ERVK3-1 ESCO2 ESD ESF1 ESRP2 ESYT1 ESYT2 ETF1 ETFA ETFDH ETHE1 ETNK1-DT ETS1 ETS2 ETV1 ETV3 ETV4 ETV5 ETV6 EVI5 EVI5L EWSAT1 EXD1 EXD2 EXO1
EXOC3 EXOC4 EXOC6B EXOC7 EXOSC2 EXOSC8 EXPH5 EXT1 EXTL2 EXTL3 EYA4 EYS EZH2 EZR F11R F2RL1 F2RL2 F5 F8 FA2H FAAH2 FAAP24 FABP2 FABP3 FADD
FAF2 FAF2P1 FAH FAM107B FAM110C FAM111A FAM111A-DT FAM114A1 FAM117B FAM120AOS FAM124A FAM133GP FAM135A-AS1 FAM13A FAM149A FAM149B1 FAM161A FAM167A FAM168A FAM169A FAM174A FAM174A-DT FAM174B FAM184A FAM186A
FAM204A FAM20B FAM216A FAM228B FAM234B FAM241A FAM32A FAM47E FAM47E-STBD1 FAM76B FAM81A FAM86DP FAM87B FANCG FAR2-AS1 FARS2 FASTKD1 FASTKD3 FAT1 FBH1 FBL FBLN1 FBLN5 FBN2 FBRS
FBXL17 FBXL19 FBXL22 FBXL5 FBXL8 FBXO11 FBXO15 FBXO16 FBXO17 FBXO21 FBXO24 FBXO3 FBXO31 FBXO33 FBXO34 FBXO34-AS1 FBXO38 FBXO45 FBXO8 FBXO9 FBXW11 FBXW7 FCER1A FCHO2 FCRLB
FCSK FDPS FDXR FEM1A FEM1B FER FERMT1 FERMT2 FEZ2 FEZF1 FEZF1-AS1 FGD4 FGF1 FGF7 FGF8 FGF9 FGFBP3 FGFR1 FGFR1OP2 FGFR2 FGL1 FHAD1 FHIP1A FHIP1A-DT FHIT
FHL1 FHOD1 FIBIN FIBP FIGN FIGNL1 FILIP1 FIRRE FIRRM FIS1 FIZ1 FKBP2 FKBP4 FKRP FLAD1 FLCN FLG-AS1 FLI1 FLJ30679 FLJ46284 FLNC-AS1 FLT3 FLT3LG FLVCR1 FLYWCH1
FMN1 FMNL3 FMO5 FN1 FNBP4 FNDC1-AS1 FNDC3A FNDC3B FNTA FNTB FOSL2 FOXC2 FOXD1 FOXD3 FOXD3-AS1 FOXG1 FOXJ1 FOXJ3 FOXM1 FOXN2 FOXP1 FOXP2 FOXP4 FOXP4-AS1 FOXS1
FPGT FRA10AC1 FRAS1 FRMD4A FRMD4B FRMD6 FRYL FSAF1 FSIP1 FST FSTL5 FTLP9 FTSJ1 FTSJ3 FTX FUBP3 FUCA1 FUNDC2 FUZ FXR2 FXYD2 FXYD5 FYN FYTTD1 FZD1
FZD2 FZD4-DT G3BP1 G3BP2 G6PC3 GAB1 GABBR1 GABPA GABPB2 GABRA4 GABRP GADD45B GAL3ST4 GALK2 GALNT10 GALNT17 GALNT3 GALNT4 GALNT6 GALNT7-DT GALNT8 GALT GANC GAP43 GAPDH
GARRE1 GARS1 GAS1 GAS1RR GAS2L3 GAS5 GAS7 GATA1 GATA2 GATAD1 GATAD2A GATB GAU1 GBA1 GBA1LP GBF1 GBP1 GBP3 GCA GCFC2 GCHFR GCN1 GCNT2 GCNT3 GCSH
GDAP1 GDF11 GDF5 GDI2 GDNF GEMIN6 GEMIN8 GEN1 GET1 GET4 GFI1B GFM1 GFM2 GFOD1 GFRA2 GGNBP2 GGPS1 GGT6 GGTA1 GHET1 GHRLOS GIGYF1 GINM1 GINS2 GINS3
GIPC1 GIRGL GIT1 GJA1 GKAP1 GLI1 GLI3 GLIPR1L2 GLIS3 GLO1 GLOD4 GLP2R GLRA1 GLRA3 GLRX GLRX3 GLRX5 GLUL GMDS GMEB1 GMFB GMNC GMPR GMPR2 GNA13
GNAI1 GNAI3 GNAL GNAO1 GNAO1-DT GNAS GNB1 GNB4 GNB5 GNE GNG11 GNG5 GNL3 GNLY GNRHR2 GNS GOLGA3 GOLGA5 GOLIM4 GOLM2 GOLPH3L GOLT1B GOPC GORAB GORAB-AS1
GORASP2 GOSR1 GOSR2 GOT1 GOT1-DT GOT1L1 GOT2 GPA33 GPAM GPANK1 GPAT3 GPAT4 GPATCH11 GPATCH4 GPATCH8 GPBP1L1 GPC6 GPD2 GPLD1 GPM6A GPN1 GPN2 GPN3 GPNMB GPR101
GPR108 GPR158 GPR161 GPR176 GPR19 GPR37 GPR78 GPR84 GPRC5A GPRC5B GPS2 GPT2 GPX8 GRAMD1A GRAMD1B GRB2 GREB1L GRHL3 GRIA2 GRIA3 GRID1-AS2 GRIK5 GRIPAP1 GRK2 GRK3
GRK3-AS1 GRM8 GRWD1 GSAP GSDMD GSE1 GSK3B GSK3B-DT GSPT1 GSR GSTA4 GSTCD GSTO1 GTF2B GTF2F2 GTF2H2C GTF2H3 GTF2H4 GTF3C1 GTF3C3 GTF3C6 GTPBP1 GTPBP3 GTPBP8 GTSE1
GTSE1-DT GUCD1 GUK1 GULP1 GUSB GVQW3 GXYLT2 GYS1 GZF1 GZMK H1-1 H1-3 H2AC10P H2AC12 H2AC21 H2AZ2 H2AZ2-DT H2BC10 H2BC12 H2BC15 H2BC18 H2BP6 H3-3A H3-3B H3C10
H3C11 H3C4 H3C6 H3C8 H3C9P H4C1 H4C2 H4C3 H4C5 H4C8 H6PD HACD2 HACD3 HACE1 HADHA HADHB HAPLN1 HAPLN4 HARS1 HARS2 HAS1 HAS2 HAT1 HAUS1 HAUS2
HAUS5 HAUS5-DT HAVCR2 HAX1 HBP1 HCG20 HCG27 HCG9 HCP5 HCST HDAC1 HDAC2 HDAC4 HDAC4-AS1 HDAC5 HDDC2 HDGF HDGFL2 HDLBP HEATR5A-DT HEATR6 HEBP1 HECTD2 HECW1 HEG1
HELB HELLS HERC1 HERC3 HERC4 HERC5 HERC6 HERPUD2 HES1 HESX1 HEXA HEXA-AS1 HEXD HEXIM1 HEXIM2 HEY2 HEY2-AS1 HIF1A HIGD2A HIGD2B HIKESHI HINFP HINT2 HIP1 HIP1R
HIPK1 HIPK2 HIPK3 HIRIP3 HIST1H3C HIVEP1 HIVEP2 HIVEP3 HK1 HLA-A HLA-DMA HLA-DQA1 HLA-J HLTF HLTF-AS1 HM13 HM13-AS1 HMBOX1 HMBS HMCES HMG20A HMGA2 HMGB3P22 HMGCL HMGN1
HMGN1P6 HMGN1P8 HMGN2 HMGN3 HMOX2 HNF1A-AS1 HNF4A-AS1 HNMT HNRNPA1 HNRNPA2B1 HNRNPA3 HNRNPAB HNRNPC HNRNPD HNRNPDL HNRNPF HNRNPH1 HNRNPH2 HNRNPH3 HNRNPK HNRNPL HNRNPR HNRNPU HNRNPUL1 HOMER1
HOMEZ HOOK1 HOOK2 HOTAIR HOXA-AS3 HOXA10 HOXA10-AS HOXA10-HOXA9 HOXA11 HOXA11-AS HOXA13 HOXA2 HOXA3 HOXA9 HOXB-AS1 HOXB-AS3 HOXB3 HOXB4 HOXB5 HOXB6 HOXB7 HOXB8 HOXC-AS2 HOXC11 HOXC5
HOXC6 HOXD1 HOXD10 HOXD11 HOXD3 HP1BP3 HPAT5 HPSE HRH1 HRH2 HRK HS2ST1 HS3ST3B1 HSD17B1 HSD17B11 HSD17B12 HSD17B14 HSD17B6 HSD52 HSF2BP HSF4 HSP90AB1 HSP90B1 HSPA13 HSPA1B
HSPA4L HSPA5 HSPA5-DT HSPA6 HSPA8 HSPA8P7 HSPA9 HSPB1 HSPB6 HSPBAP1 HSPG2 HTATSF1 HTR3D HTR5A HTR7P1 HUPCOS HYCC1 HYDIN HYI HYLS1 IARS1 IBTK ICE2 ID2 IDH1
IDH3G IDI1 IDNK IFFO1 IFI27L2 IFI44L IFI6 IFIH1 IFIT1 IFIT2 IFIT3 IFITM1 IFNA1 IFNA8 IFNB1 IFRD1 IFT122 IFT20 IFT22 IFT46 IFT56 IFT57 IFT70B IFT74 IFTAP
IGF1R IGF2BP1 IGF2BP2 IGF2BP2-AS1 IGF2BP3 IGFBP5 IGFL2 IGFL4 IGHV3-75 IGHV3-76 IGLJCOR18 IGSF11 IGSF3 IGSF8 IK IKBKE IKZF3 IKZF4 IL10RA IL11 IL13 IL15 IL15RA IL18 IL18BP
IL1R1 IL1RAP IL20 IL32 IL34 IL36RN IL4R IL5 IL5RA IL6 IL6R-AS1 ILF2 ILF3 ILF3-DT ILRUN ILRUN-AS1 IMMP1L IMPA1 IMPDH1 IMPDH2 INCENP ING1 ING3 INHA INHBA
INHBE INO80 INO80D INO80E INPP1 INPP4B INPP5B INPP5E INPP5K INPPL1 INSL6 INSM2 INTS12 INTS13 INTS14 INTS2 INTS4 INTS6 INTS6-AS1 INTS9 INTU IP6K2 IPMK IPO11 IPO5
IPO7 IPO8 IQCB1 IQCH IQCK IQGAP1 IQGAP2 IQGAP3 IQSEC1 IQSEC2 IREB2 IRF2 IRF2BPL IRF3 IRF9 IRGM IRGQ IRS1 IRS2 IRX3 IRX4 IRX5 ISG15 ISG20 ISG20L2
ISL2 ISOC1 ISOC2 IST1 ISY1 ISY1-RAB43 ISYNA1 ITFG1 ITGA1 ITGA5 ITGA7 ITGA9-AS1 ITGAE ITGAL ITGAM ITGB1 ITGB1-DT ITGB1BP1 ITGB3BP ITGB5 ITM2C ITPR2 ITPR3 ITPRID2 ITSN1
IVD IVNS1ABP IWS1 JADE2 JAGN1 JAM2 JARID2 JARID2-AS1 JCAD JMJD1C JMJD1C-AS1 JMJD6 JOSD1 JOSD2 JPH1 JPT2 JPX JSRP1 JTB JUND JUP KANK1 KANK2 KANSL1 KANSL1-AS1
KANSL1L KANSL3 KARS1 KAT2B KAT6A KAT6B KATNB1 KBTBD11 KBTBD2 KBTBD4 KBTBD6 KBTBD6-DT KCNB1 KCNC2 KCNC3 KCND2 KCNG1 KCNH8 KCNIP2 KCNIP2-AS1 KCNIP3 KCNJ15 KCNJ2-AS1 KCNJ5 KCNJ5-AS1
KCNK1 KCNK15 KCNK3 KCNMA1-AS2 KCNN2 KCNN3 KCNV2 KCTD1 KCTD15 KCTD16 KCTD18 KCTD20 KCTD3 KCTD4 KCTD5 KCTD8 KCTD9 KDM1A KDM2A KDM3A KDM4B KDM5A KDM5D KDM6B KDSR
KEAP1 KHDC3L KHDC4 KHDRBS1 KHSRP KIAA0319L KIAA0408 KIAA1217 KIAA1328 KIAA1586 KIAA1671 KIAA1958 KICS2 KIDINS220 KIF15 KIF18A KIF18B KIF1B KIF20B KIF22 KIF3A KIF3B KIF5B KIF5C KIFC2
KIFC3 KIRREL1 KIZ KLC1 KLF14 KLF17P2 KLF2-DT KLF4 KLF5 KLF6 KLHDC10 KLHDC2 KLHDC9 KLHL14 KLHL20 KLHL22 KLHL29 KLHL32 KLHL6-AS1 KLK10 KLK11 KLK2 KLK4 KLRD1 KLRG1
KLRK1 KMO KMT2A KMT2B KMT2C KMT2D KMT5B KMT5C KNL1 KNTC1 KPNA4 KPNA5 KPNA6 KRABD3 KREMEN1 KREMEN2 KRI1 KRIT1 KRT10-AS1 KRT18P20 KRT18P31 KRT19P2 KRT39 KRT86 KRT8P52
KRTAP10-12 KRTAP4-9 KRTCAP3 KSR1 KSR2 KTN1 KYAT1 KYAT3 L3MBTL3 LACC1 LACTB LAMA4 LAMB1 LAMB3 LAMP1 LAMTOR2 LAMTOR3 LAMTOR4 LAMTOR5 LAMTOR5-AS1 LANCL1 LARGE1-AS1 LARP1 LARP1B LARP4
LARS1 LARS2 LAS1L LASP1 LATS1 LBR LBX1-AS1 LBX2 LCA5L LCDR LCLAT1 LCMT2 LCN15 LCOR LDB1 LDHA LDHB LDLR LDLRAD1 LEF1 LEF1-AS1 LEKR1 LEMD2 LEMD3 LENG1
LENG8 LEPR LEPROT LETR1 LGALS3 LGALS3BP LGI3 LGR5 LHFPL6 LHX1 LHX1-DT LHX2 LHX9 LIF LIF-AS2 LIG1 LIG4 LIMA1 LIMD1 LIMK1 LIMS1 LIMS2 LIN28B LIN37 LIN52
LIN7C LIN9 LINC-PINT LINC00240 LINC00290 LINC00376 LINC00466 LINC00601 LINC00662 LINC00667 LINC00687 LINC00857 LINC00861 LINC00881 LINC00886 LINC00941 LINC00943 LINC01003 LINC01010 LINC01020 LINC01022 LINC01089 LINC01101 LINC01124 LINC01128
LINC01145 LINC01152 LINC01159 LINC01252 LINC01258 LINC01275 LINC01278 LINC01315 LINC01354 LINC01359 LINC01364 LINC01392 LINC01411 LINC01431 LINC01467 LINC01482 LINC01508 LINC01513 LINC01535 LINC01547 LINC01607 LINC01623 LINC01664 LINC01686 LINC01703
LINC01730 LINC01778 LINC01779 LINC01806 LINC01810 LINC01852 LINC01902 LINC01944 LINC01960 LINC01989 LINC02015 LINC02018 LINC02052 LINC02068 LINC02076 LINC02093 LINC02098 LINC02168 LINC02200 LINC02202 LINC02243 LINC02251 LINC02268 LINC02274 LINC02310
LINC02321 LINC02328 LINC02331 LINC02366 LINC02372 LINC02387 LINC02453 LINC02532 LINC02572 LINC02611 LINC02643 LINC02667 LINC02756 LINC02774 LINC02777 LINC02803 LINC02817 LINC02851 LINC02901 LINC02920 LINC02931 LINC02980 LINC02984 LINC02985 LINC02987
LINC03057 LINC03146 LINC03234 LINC03235 LIPA LIPG LMAN2 LMCD1 LMF1 LMNA LMNTD1 LMO1 LMO4 LMO7 LMO7-AS1 LMTK2 LNC-LBCS LNCATV LNCMB1 LNCOG LNCTAM34A LNP1 LNPEP LNX2 LOC100130801
LOC100131496 LOC100131785 LOC100287290 LOC100287808 LOC100294713 LOC100419318 LOC100419458 LOC100420066 LOC100420114 LOC100420642 LOC100420930 LOC100421870 LOC100422399 LOC100506235 LOC100507250 LOC100533622 LOC100652758 LOC100652960 LOC101927259 LOC101927608 LOC101927702 LOC101927769 LOC101928053 LOC101928855 LOC101928924
LOC101929130 LOC101929408 LOC101929457 LOC101929566 LOC102467226 LOC102723536 LOC105274304 LOC105369167 LOC105370024 LOC105370061 LOC105370103 LOC105370532 LOC105370954 LOC105371083 LOC105371129 LOC105371430 LOC105371574 LOC105371956 LOC105372430 LOC105372480 LOC105372738 LOC105373346 LOC105373440 LOC105373496 LOC105373888
LOC105375523 LOC105377134 LOC105378482 LOC105379311 LOC105379388 LOC107984948 LOC107985020 LOC122455340 LOC124900175 LOC124900193 LOC124900217 LOC124900256 LOC124900275 LOC124900313 LOC124900375 LOC124900454 LOC124900469 LOC124900535 LOC124901355 LOC124901449 LOC124901612 LOC124902108 LOC124902596 LOC124902629 LOC124904332
LOC124904542 LOC124904634 LOC124904686 LOC124904795 LOC124904802 LOC124904917 LOC124905119 LOC124905258 LOC124905716 LOC283038 LOC375196 LOC388282 LOC389199 LOC646665 LOC647132 LOH12CR2 LOHAN2 LONRF3 LOXL2 LPAR1 LPCAT3 LPCAT4 LPGAT1 LPGAT1-AS1 LPL
LPP LPXN LRBA LRCH4 LRFN3 LRIG1 LRIG2 LRIG3 LRIG3-DT LRMDA LRP1-AS LRP1B LRP2 LRP2BP LRP4 LRP5L LRP6 LRP8 LRR1 LRRC1 LRRC17 LRRC28 LRRC31 LRRC37A5P LRRC40
LRRC45 LRRC46 LRRC4B LRRC4C LRRC52 LRRC57 LRRC59 LRRC61 LRRC7 LRRC71 LRRC8A LRRC8B LRRC8D LRRC9 LRRIQ3 LRRK1 LRRK2 LRRN4 LSG1 LSM10 LSM14B LSM4 LSM5 LSM6 LSM8
LSR LTAP1 LTBP3 LTBP4 LTN1 LUC7L3 LURAP1L-AS1 LUZP1 LY6E LY75 LY75-CD302 LYAR LYNX1 LYPD5 LYPLA2 LYPLAL1 LYPLAL1-DT LYRM2 LYRM4 LYSMD1 LYST LZIC LZTFL1 M6PR MAB21L3
MACC1 MACF1 MACO1 MACROH2A2 MAD1L1 MADD MAEL MAF1 MAGI1 MAGI2 MAGI2-AS3 MAGI3 MAGOHB MAGT1 MAIP1 MAL2 MALAT1 MALSU1 MALT1 MALT1-AS1 MAML1 MAML2 MAML3 MAN1A1 MAN1C1
MAN2A1 MAN2A2 MAN2C1 MANBAL MANSC4 MAP1LC3A MAP1LC3B MAP2 MAP2K5 MAP3K12 MAP3K13 MAP3K19 MAP3K20 MAP3K21 MAP3K3 MAP3K4-AS1 MAP3K5 MAP3K7 MAP3K8 MAP4 MAP4K1 MAP4K3 MAP4K3-DT MAPDA MAPK1
MAPK10 MAPK1IP1L MAPK4 MAPK8 MAPKAPK3 MAPKBP1 MARCHF4 MARCHF5 MARCHF6 MARCHF6-DT MARCHF8 MARCHF9 MARCKS MARCO MARCOL MARF1 MARK1 MARK2P11 MARK2P5 MARK3 MARK4 MARVELD1 MARVELD3 MASP1 MAST1
MAST2 MAST4 MASTL MAT2A MAT2B MATCAP1 MATR3 MAU2 MAX MB21D2 MBD3 MBD4 MBD5 MBIP MBLAC2 MBNL1 MBNL2 MCC MCCC1 MCCC2 MCEE MCFD2 MCM10 MCM3AP MCM4
MCMBP MCRIP2 MCTP2 MCU MCUB MDC1 MDGA1 MDH2 MDK MDM2 MDM4 ME2 MEAF6 MECOM MECR MED12 MED13 MED15 MED20 MED24 MED25 MED27 MED29 MED7 MED8
MEF2C MEF2C-AS1 MEGF11 MEIS1 MEIS2 MEIS3 MELTF MEMO1 MEOX1 MET METAP1 METAP1D Metazoa_SRP METTL13 METTL15 METTL16 METTL17 METTL18 METTL22 METTL23 METTL25 METTL26 METTL4 METTL5 METTL5P4
METTL8 METTL9 MEX3A MFAP4 MFAP5 MFF MFF-DT MFHAS1 MFSD1 MFSD12 MFSD6 MFSD8 MGA MGAT1 MGAT2 MGAT4A MGME1 MGST2 MGST3 MIA3 MIB1 MICA MICAL2 MICAL3 MICALL1
MICB MICOS10 MIDEAS MIDN MIEF1 MIEN1 MIER1 MIF MIF4GD MIF4GD-DT MIGA1 MIGA2 MIMS1 MINDY1 MINDY2 MINK1 MINPP1 MIPEP MIPEPP3 MIPOL1 MIR1207 MIR124-1HG MIR1269A MIR1273C MIR1284
MIR1289-1 MIR1470 MIR147A MIR153-1 MIR155HG MIR17HG MIR191 MIR194-1 MIR196A1 MIR2276 MIR22HG MIR302CHG MIR3116-2 MIR3124 MIR3134 MIR3143 MIR3151 MIR3153 MIR3181 MIR3199-1 MIR3199-2 MIR340 MIR3646 MIR3681HG MIR3912
MIR3934 MIR425 MIR4258 MIR4300HG MIR4434 MIR4449 MIR4456 MIR4458HG MIR4466 MIR4470 MIR4479 MIR4483 MIR4487 MIR4491 MIR4505 MIR4514 MIR4515 MIR4519 MIR4521 MIR4522 MIR4530 MIR454 MIR4645 MIR4659B MIR4674
MIR4676 MIR4704 MIR4715 MIR4727 MIR4729 MIR4733 MIR4733HG MIR4749 MIR4783 MIR4999 MIR5000 MIR5087 MIR5091 MIR548AH MIR5687 MIR570 MIR575 MIR582 MIR583 MIR6076 MIR6090 MIR615 MIR616 MIR638 MIR6508
MIR6737 MIR6768 MIR6781 MIR6853 MIR7-3 MIR7-3HG MIR759 MIR760 MIR762HG MIR8062 MIR9-3HG MIR99AHG MIRLET7I MIRLET7IHG MIS12 MIS18A MIS18BP1 MITD1 MITF MKLN1 MKLN1-AS MKRN1 MKS1 MLH3 MLKL
MLST8 MME MMP13 MMP16 MMP24 MMS19 MMUT MND1 MNS1 MNT MOAP1 MOB3B MOBP MOCOS MOCS2 MOCS2-DT MOG MOK MON1A MON1B MORC2 MORC3 MORC4 MORF4L1 MORN2
MORN5 MOSPD3 MOV10 MPC1 MPC2 MPDU1 MPDU1-AS1 MPG MPHOSPH10 MPLKIP MPND MPP2 MPPE1 MPPED2 MPRIP MPV17L MPV17L2 MPZL1 MPZL2 MPZL3 MRAP MRC2 MRNIP MRO MROH1
MROH8 MRPL1 MRPL10 MRPL13 MRPL15 MRPL17 MRPL19 MRPL20 MRPL22 MRPL3 MRPL30 MRPL32 MRPL35 MRPL37 MRPL4 MRPL41 MRPL42 MRPL44 MRPL46 MRPL48 MRPL51 MRPL53 MRPL54 MRPL58 MRPL9
MRPS11 MRPS12 MRPS14 MRPS15 MRPS16 MRPS18B MRPS21 MRPS23 MRPS27 MRPS28 MRPS31 MRPS7 MRPS9-AS2 MRRF MRTFA MRTO4 MS4A18 MS4A3 MS4A8 MSANTD2 MSANTD2-AS1 MSANTD4 MSH2 MSH5 MSH5-SAPCD1
MSI1 MSI2 MSL1 MSL2 MSLNL MSR1 MSRB3 MSTO1 MSX1 MSX2 MT-ND1 MT-ND2 MT-ND3 MT-ND4 MT-ND4L MT-ND6 MT-RNR1 MT-RNR2 MT-TE MT-TF MT-TG MT-TI MT-TL1 MT-TM MT-TR
MT-TT MT-TV MT2A MTA2 MTA3 MTAP MTARC2 MTBP MTCL1 MTCO3P12 MTCO3P28 MTERF3 MTF2 MTFR2 MTHFD1 MTHFD2 MTHFSD MTIF2 MTMR11 MTMR2 MTMR4 MTMR9LP MTNAP1 MTND2P11 MTND2P23
MTND3P24 MTND5P11 MTND5P14 MTOR MTPN MTREX MTRF1 MTRR MTTP MTUS1 MTX3 MUC1 MUC13 MVK MVP MX1 MXI1 MYADM MYB MYBL1 MYBPC1 MYC MYCBP MYCBP2 MYCL
MYD88 MYEOV MYG1 MYH11 MYL11 MYL12A MYL12B MYL3 MYL6 MYL6B MYLIP MYNN MYO10 MYO15A MYO19 MYO1A MYO1B MYO1B-AS1 MYO1E MYO3A MYO3B-AS1 MYO6 MYO9A MYOF MYOM2
MYOZ2 MZT2B N4BP1 N4BP2 N4BP2L2 NAA15 NAA38 NAA40 NAA50 NAB2 NACA NADK2 NADSYN1 NAGLU NAGPA NAIF1 NALF1 NALT1 NANOS1 NAP1L4 NAPA NAPG NAPSA NAPSB NARS2
NASP NAT9 NAXD NAXD-AS1 NBEA NBEAL1 NBPF1 NBPF11 NBPF12 NBPF14 NBPF19 NBR1 NCAM1 NCAM1-AS2 NCAPD2 NCAPG NCAPH NCBP1 NCBP2 NCBP2AS2 NCBP2L NCDN NCKAP5L NCKIPSD NCLN
NCOA2 NCOA6 NCOA7 NCOR1 NCOR2 NCR3LG1 NCSTN NDC80 NDE1 NDEL1 NDP NDRG1 NDRG2 NDRG4 NDUFA11 NDUFA5 NDUFA6 NDUFA6-DT NDUFA9 NDUFAB1 NDUFAF1 NDUFAF3 NDUFAF4 NDUFAF5 NDUFAF8
NDUFB8 NDUFC1 NDUFC2 NDUFC2-KCTD14 NDUFS1 NDUFS2 NDUFS3 NDUFS4 NDUFS5 NDUFS7 NDUFV2 NEAT1 NECAP1 NECTIN1 NECTIN1-AS1 NECTIN2 NEDD4 NEDD4L NEK1 NEK11 NEK2 NEK3 NEK5 NEK6 NEK8
NELFA NEMP1 NEO1 NET1 NEUID NEURL1-AS1 NEURL4 NF1 NF2 NFATC2IP NFE2L2 NFIA NFIA-AS1 NFIB NFIC NFIX NFKB2 NFKBIB NFKBID NFKBIL1 NFKBIZ NFRKB NFU1 NFXL1 NFYA
NGRN NHEJ1 NHLRC1 NHLRC2 NHLRC3 NHS NHSL1 NIBAN1 NIBAN3 NIF3L1 NIFK-AS1 NINJ2-AS1 NIP7 NIPAL2 NIPBL NIPSNAP2 NIT1 NKAIN3 NKAPL NKAPP1 NKX3-1 NLGN1 NLGN2 NLK NLRC4

Factor: PRDM1 (PR/SET domain 1)
